Transcription factor: ZNF33A (zinc finger protein 33A)
Species: Homo sapiens
Database: ChEA3 tissue library, hematopoietic
Content: genes co-expressed with the factor in samples of this tissue

Co-expressed genes (300):
RPL6P12, TUBB4BP5, GPR82, CTD-2526L21.3, HNRNPA1P36, KYNUP1, ZNF567, CTC-512J14.5, RP11-77O7.1, RPL7P17, PHC1, RP11-428G5.4, CRIPTOP7, MTND5P6, ZNF292, PDE4D, AP000889.1, RP11-82O2.2, UBE4A, NUP54, SYT11, CNTF, F2RL2, SMIM18, SLC22A16,
GLRX3P2, CTD-2561J22.1, RALGAPA1, CASP9, RAD18, CARM1LP, CLIC4P2, AL050303.12, RP13-228J13.5, NFS1, PSEN2, DHRS4L1, MTND6P8, CYCSP28, OR6W1P, CTD-2021A8.2, ZNF117, CTB-164L20.1, RP11-141C7.5, RP11-456J20.1, EIF4E, LRIG1, RP11-144C15.2, IRGQ, TCFL5,
MTND5P2, RP11-106D4.3, IQCN, HMGN2P11, ACTR3B, USP22, PTPN12, PLAAT2, HMGN2P34, CASTOR1, ISCA1P1, RP11-371E8.4, RP1-232L24.2, MAP1LC3P, NANOGP1, IFIT5, MTND6P12, DEUP1, SV2C, KIAA1671, PYDC2, AC008592.3, ANTXRLP1, ZNF697, RP11-35N6.6,
WDR45, NMD3P2, RP11-325L12.5, COL27A1, SNX2, TSPYL4, ARPP21, FRG1JP, KBTBD2, HLCS, TMEM131L, GDPD3, CHCHD3, ADAR, RPL12P11, CNN3, RP11-257K9.8, CNTNAP5, PEAK3, AC068538.2, CPNE1, RDX, ARID2, PPP3CA, CLMN,
CYP2C56P, ZNF577, BNIP3P11, AC002486.2, DCAF12L2, ANTXRL, AKR1D1, HMGN2P30, UBE2Q2P2, RP11-44F14.1, PCDHA5, KDM3B, CACNB4, PLCH1, HMGN2P41, SEC61A2, SUPT20HL1, EHD3, NUDT19P3, RGPD8, NPHP1, DNTTIP2, CTD-2021A8.3, RP11-15B24.5, MECOM,
TXNDC8, IMMT, KCNJ13, C3orf52, ROM1, YWHAQP5, LINC01347, RP11-798K23.3, RP4-612C19.1, ZNF596, ZSCAN18, HIGD1AP17, RIN2, RABEPKP1, AQP5, CEACAM19, EIF1P6, CACNB1, ADAM29, Z97634.3, DRAXIN, MARCHF7, MTND6P18, ZNF529, GCLM,
MIER1, ARHGDIG, EEF1A1P14, RP11-156P1.2, APOOP5, SPATA7, ANKRD30BP2, INO80, EIF2S3, ZNF454, MARVELD3, LONRF2, KIF9, PARN, AP5M1, ZIK1P1, PDE6B, RP1-102G20.2, RPL7P32, COX6B2, FAM216B, PABPC1P4, DSG3, RP5-972B16.2, C18orf63,
MOGAT3, TAS2R20, RPS7P13, PIGR, RP11-400K9.2, ARID1B, GORASP2, RP11-382D8.5, ADRB3, GMEB1, CA6, TSPYL3, GTF2IRD2, NMD3, C16orf89, FRG1DP, CTAGE15, PCDHB11, CTD-2547L16.3, TERF1, TMEM69, RP11-680E19.1, BEND6, CLDN4, ZNF718,
ZKSCAN3, AC002056.3, ABCA1, EMC9, AL353898.1, RP11-613H2.2, RP13-198D9.4, SERINC5, MPV17L, WDR49, ARIH1, LCN6, SYNJ2BP, NDUFA5P11, RP11-119H12.1, SMURF2, GRM4, TNIP3, RPL15P3, TEKTIP1, CIBAR1P2, RP11-1E1.2, ABCC2, RP11-32B5.1, DNAJC18,
EIF2B4, RPS20P32, SLC4A5, IQANK1, ZFP14, BMP7, AC016582.2, FER1L4, DDX25, SMN1, VPS53, AC007395.4, ARK2C, AC007347.1, RP1-152L7.9, SHE, RCOR3, ZNF799, SLC28A2, RP11-77H9.1, COA5, KIDINS220, RP11-43F13.1, CTD-2192J16.15, RP11-321E2.8,
TEDDM1, WDR44, MIA, RP11-100N21.1, AP000866.1, TLK1, SPAAR, SLC25A45, RP13-565O16.2, FNDC9, ACOXL, FBXO27, GLRXP1, SLC16A10, RP11-45J1.1, RP11-270M14.1, TAC4, TSLIG3C, ANKRD17, LUZP2, PANX1, VWA1, SMG1P7, HOATZ, AK7,
PRAMEF19, AC016712.1, SKIL, PROSER3, MESTP2, RP5-1068B5.1, FOXI3, LETM2, RP11-56B16.1, PLEKHG6, CLCN3P1, FAIM, ZNF395, AGAP7P, MACROD2, GPR4, RPL18P10, FBXO3, RP11-270B14.1, TMEM243, AC009133.22, UPF3AP1, TIGD2, TERF1P3, CEP70
